spermatogenic failure 91
Rattus norvegicus, Rat Genome Database disease ontology annotations

A spermatogenic failure characterized by teratozoospermia, consisting of a misshapen rounded sperm head and detachment of the acrosome, and sperm that fail to attach to the zona pellucida that has material basis in homozygous or compound heterozygous mutation in the CCIN gene on chromosome 9p13.3.

Identifier: DOID:0070590
Synonyms: SPGF91
Parent terms: is a autosomal recessive disease; is a spermatogenic failure
Evidence codes: ISO sequence orthology

Genes annotated directly (1):
- Ccin (calicin): ISO from ClinVar; ISO from OMIM
